Relations of Homo sapiens PAFAH1B2 in curated interaction databases, through Pathway Commons

PAFAH1B2 interacts with ABHD14A (BioGRID) [PMID 22863883]; ACIN1 (IntAct/BioGRID/HPRD) [PMID 16169070]; ARFIP1 (BioGRID) [PMID 26344197]; ARID4B (IntAct) [PMID 26496610]; ASF1A (IntAct/HPRD) [PMID 16169070]; ATXN3 (IntAct) [PMID 26496610]; BAG3 (BioGRID) [PMID 23824909]; BZW2 (BioGRID) [PMID 22863883]; CAPZA2 (IntAct) [PMID 20360068]; CCSER2 (IntAct) [PMID 26496610]; CCT3 (IntAct/BioGRID/HPRD) [PMID 16169070]; CDK2 (BioGRID) [PMID 21319273]; CENPF (IntAct) [PMID 26496610]; CEP135 (IntAct) [PMID 26496610]; CLVS2 (IntAct/BioGRID) [PMID 32296183]; COPS5 (BioGRID) [PMID 31950832]; CRK (IntAct/BioGRID) [PMID 25814554]; DISC1 (IntAct) [PMID 29961565]; DIXDC1 (IntAct) [PMID 26496610]; DYNC1H1 (IntAct) [PMID 26496610]; DYNC1I2 (IntAct) [PMID 26496610]; DYNC1LI1 (IntAct) [PMID 26496610]; DYNC1LI2 (IntAct) [PMID 26496610]; DYNLRB1 (IntAct) [PMID 26496610]; EDIL3 (IntAct) [PMID 20360068].
PAFAH1B2 interacts with EIF4H (BioGRID) [PMID 26344197]; EIF6 (BioGRID) [PMID 22863883]; EPB41 (IntAct) [PMID 17353931]; FAM98B (BioGRID) [PMID 26344197]; FN1 (IntAct/BioGRID) [PMID 19738201]; FSCN1 (IntAct) [PMID 20360068]; GAK (IntAct) [PMID 26496610]; GINS3 (BioGRID) [PMID 22863883]; GSS (BioGRID) [PMID 22863883]; HECW2 (BioGRID) [PMID 24163370]; HNRNPA2B1 (BioGRID) [PMID 22863883]; HS6ST2 (IntAct) [PMID 26496610]; HSPA5 (IntAct) [PMID 26496610]; HSPA8 (BioGRID) [PMID 32687490]; IDE (BioGRID) [PMID 26344197]; IMPACT (IntAct) [PMID 26496610]; IPO4 (IntAct) [PMID 26496610]; LDHB (BioGRID) [PMID 22863883]; LRRK2 (IntAct/BioGRID) [PMID 31046837]; MAPT (IntAct) [PMID 35063084]; MCC (IntAct) [PMID 17353931]; MPG (IntAct) [PMID 17353931]; MSN (BioGRID) [PMID 22863883]; NAE1 (BioGRID) [PMID 22863883]; NAPRT (BioGRID) [PMID 22863883].
PAFAH1B2 interacts with NDE1 (IntAct) [PMID 20360068, 26496610]; NDEL1 (IntAct/BioGRID) [PMID 17997972, 20360068, 22114287, 26496610, 27173435]; NELFCD (IntAct) [PMID 26496610]; NME2 (IntAct) [PMID 17353931]; OGT (BioGRID) [PMID 26344197]; OTULIN (BioGRID) [PMID 37589075]; PAFAH1B1 (BIND/IntAct/BioGRID/HPRD) [PMID 10727864, 12885786, 15572112, 19622634, 20360068, 27173435 and 2 more]; PAFAH1B3 (IntAct/BioGRID/HPRD) [PMID 11522926, 16189514, 20360068, 22863883, 26496610, 32296183 and 1 more]; PDIA4 (BioGRID) [PMID 22863883]; PINX1 (IntAct/BioGRID/HPRD) [PMID 16169070]; PLPBP (BioGRID) [PMID 22863883]; PLS3 (IntAct) [PMID 20360068]; PPP1CA (IntAct) [PMID 20360068]; PPP1R12C (IntAct/BioGRID/HPRD) [PMID 16169070]; PPP1R18 (IntAct) [PMID 20360068]; PPP5C (BioGRID) [PMID 22863883]; PRKAB1 (IntAct) [PMID 17353931]; PRKN (IntAct/BioGRID/HPRD) [PMID 16169070, 32814053, 35256949, 35987950]; PRRC1 (BioGRID) [PMID 26344197]; PRSS21 (IntAct) [PMID 26496610]; PSMA5 (IntAct) [PMID 26496610]; PSMG1 (BioGRID) [PMID 26344197]; PSMG2 (BioGRID) [PMID 26344197]; RAP1GDS1 (BioGRID) [PMID 22863883]; REXO1 (IntAct/BioGRID/HPRD) [PMID 16169070].
PAFAH1B2 interacts with RHOA (BioGRID) [PMID 26344197]; RPLP0 (IntAct/BioGRID/HPRD) [PMID 16169070]; RTCB (BioGRID) [PMID 26344197]; RTRAF (BioGRID) [PMID 26344197]; SH2D3C (IntAct/BioGRID) [PMID 31980649]; SHMT2 (BioGRID) [PMID 26344197]; SLA (IntAct/HPRD) [PMID 16169070]; SLC25A12 (IntAct) [PMID 26496610]; SNUPN (IntAct/HPRD) [PMID 16169070]; STAT3 (IntAct/BioGRID) [PMID 25814554]; TAF1 (BIND) [PMID 12808131]; TATDN1 (BioGRID) [PMID 22863883]; TIMM50 (IntAct/BioGRID/HPRD) [PMID 16169070]; TMOD3 (IntAct) [PMID 20360068]; TPD52L2 (BioGRID) [PMID 26344197]; TPM2 (IntAct) [PMID 20360068]; TPT1 (BioGRID) [PMID 28846114]; TRAF6 (IntAct) [PMID 17353931]; TRIM55 (IntAct/BioGRID) [PMID 31391242]; TRIM63 (IntAct/BioGRID) [PMID 31391242]; TRIM67 (BioGRID) [PMID 36215168]; TRIP6 (BioGRID) [PMID 22863883]; TUFM (BioGRID) [PMID 22863883]; VARS1 (BioGRID) [PMID 26344197]; WDR4 (BioGRID) [PMID 26344197].
PAFAH1B2 interacts with YWHAB (BioGRID) [PMID 22863883]; YWHAE (BioGRID) [PMID 22863883]; YWHAG (BioGRID) [PMID 22863883]; ZFP36L1 (IntAct/BioGRID/HPRD) [PMID 16169070]; ZNF616 (IntAct) [PMID 26496610]; ZRANB1 (BioGRID) [PMID 35944360].